Organism: Rattus norvegicus
Source: Gene Ontology annotations
Aspect: biological process
Further genes annotated only to more specific terms: 518
Evidence codes: IDA direct assay; IEA electronic annotation; IMP mutant phenotype; ISO sequence orthology; ISS sequence or structural similarity

Genes annotated directly (13):
- Slc7a11 (solute carrier family 7 member 11): acts upstream of or within, ISO
- Gapvd1 (GTPase activating protein and VPS9 domains 1): involved in, IEA; ISO
- Fndc1 (fibronectin type III domain containing 1): acts upstream of or within, IDA PMID:19723622
- Rab8a (RAB8A, member RAS oncogene family): involved in, IDA PMID:15297461; IMP PMID:18045925; IMP PMID:8408204
- Snx12 (sorting nexin 12): involved in, IEA
- Umod (uromodulin): acts upstream of or within, ISO
- Dnaja1 (DnaJ heat shock protein family (Hsp40) member A1): involved in, ISS; IEA; ISO
- Picalm (phosphatidylinositol binding clathrin assembly protein): involved in, IMP PMID:18842885
- Scfd1 (sec1 family domain containing 1): involved in, ISO
- Egf (epidermal growth factor): acts upstream of or within, IDA PMID:19723622
- Rab11a (RAB11a, member RAS oncogene family): involved in, IMP PMID:18045925
- Selenok (selenoprotein K): acts upstream of or within, ISO
- Snx3 (sorting nexin 3): involved in, IEA

GO term: regulation of protein transport
Any process that modulates the frequency, rate or extent of the directed movement of a protein into, out of or within a cell, or between cells, by means of some agent such as a transporter or pore.
Identifier: GO:0051223
Parent terms: is a regulation of transport; is a regulation of establishment of protein localization
Regulates: regulates protein transport
Child terms with annotated genes: regulation of intracellular protein transport (156); regulation of Golgi to plasma membrane protein transport (12); regulation of protein secretion (337); positive regulation of protein transport (299); negative regulation of protein transport (154); regulation of exocytic insertion of neurotransmitter receptor to postsynaptic membrane (2); regulation of lipoprotein transport (9); regulation of retrograde protein transport, ER to cytosol (12); regulation of protein import (2); regulation of ubiquitin-dependent endocytosis (2)
